BL2418 (UBAP2L)
Homo sapiens, Harmonizome dataset NURSA Protein Complexes

Set type: protein complex
Association: protein-protein complex associations by identification of protein in complex recovered using IP-MS
Measurement: protein complex by immuno-precipitation followed by mass spectrometry

Genes (134):
ACTA1, ACTB, ACTBL2, ACTC1, ACTL6A, ACTN3, ACTN4, AIMP2, AKAP8, ARID2, ASAH1, CCAR2, CCT2, CCT4, CCT7, COPZ1, CSTA, DARS1, DCD, DDB1, DDX17, DDX3X, DDX3Y, DNAH14, DSG1,
DSP, EEF1A1, EEF1A2, EFHD2, EIF3L, ELOB, ELOC, EPRS1, EXOSC10, FIP1L1, FLG2, FLNA, FSCN1, GAPDH, GGNBP2, H2BC10, HACL1, HAGHL, HCFC1, HNRNPF, HNRNPK, HNRNPU, HRNR, HSP90AA1, HSP90AB1,
HSPA1B, HSPA5, HSPA6, HSPA8, HSPB1, IARS1, IGFBP3, IQGAP1, IQGAP2, KARS1, KLHL27, KPNB1, LAMC1, LMNA, LYZ, MATR3, MDC1, MDM4, MRPL39, MVP, MYG1, MYH9, MYL12A, MYL3, MYL6,
MYL9, MYO18A, MYO1C, MYO1E, MYO1F, MYO6, NACA, NUMA1, NUP153, PBRM1, PCMT1, PCMTD1, PDCD10, PIP, PKP3, POLR1A, PPP1R12A, PRKDC, PUF60, RAB11FIP5, RAB1B, RAD18, RARS1, RND2, RPLP2,
RPS27A, RRN3, S100A7, S100A9, SMARCC2, SP1, SPTBN1, SUCLG1, SUPT16H, TAGLN2, TAGLN3, TARDBP, TBL3, TCOF1, TLK1, TOP2A, TOP2B, TP53BP1, TPM1, TPM2, TPM3, TPM4, TPR, TRIM28, TRIP10,
TUBA1B, TUBA3E, TUBB, TUBB4B, UBAP2L, UGT1A4, XRCC6, ZBTB22, ZNF148
